microRNA set: SUMOylation
Species: Homo sapiens
Database: miEAA, miRPathDB Reactome mature

microRNAs (57):
hsa-miR-34a-3p hsa-miR-22-3p hsa-miR-200c-3p hsa-miR-129-1-3p hsa-miR-296-3p hsa-miR-2054 hsa-miR-125b-1-3p hsa-miR-29b-3p hsa-miR-133a-5p hsa-miR-149-5p hsa-miR-1263 hsa-miR-29c-5p hsa-miR-21-5p hsa-miR-145-5p hsa-miR-125b-5p hsa-miR-5580-3p hsa-miR-4797-5p hsa-miR-155-5p hsa-miR-4677-3p hsa-miR-5003-5p hsa-miR-1203 hsa-miR-4707-3p hsa-miR-31-5p hsa-miR-126-3p hsa-miR-324-5p
hsa-miR-376c-3p hsa-miR-182-5p hsa-miR-376a-2-5p hsa-miR-34a-5p hsa-let-7b-5p hsa-miR-15b-5p hsa-miR-140-5p hsa-miR-206 hsa-miR-505-5p hsa-miR-92a-3p hsa-miR-8067 hsa-miR-27a-3p hsa-miR-708-5p hsa-miR-1911-5p hsa-miR-4697-3p hsa-miR-200b-3p hsa-miR-6757-5p hsa-miR-5007-5p hsa-miR-223-3p hsa-miR-218-5p hsa-miR-369-5p hsa-miR-615-3p hsa-miR-193b-3p hsa-miR-18a-3p hsa-miR-423-3p
hsa-miR-6508-5p hsa-miR-18a-5p hsa-miR-4536-5p hsa-miR-222-3p hsa-miR-138-5p hsa-miR-30c-5p hsa-miR-133b
